# protein post-translational transfer of dolichol-linked oligosaccharide

Organism: Mus musculus
Source: Gene Ontology annotations
Aspect: biological process
Evidence codes: ISO sequence orthology

A N-linked protein glycosylation process in which the preassembled dolichol-linked oligosaccharide precursor is transfered co-translationally to an asparagine residue within the motif Asn-X-Ser/Thr of the target protein. This is mediated by the OSTB complex.

Genes annotated directly (1):
- Stt3b (STT3, subunit of the oligosaccharyltransferase complex, homolog B (S. cerevisiae)): involved in, ISO

Identifier: GO:0180057
Synonyms: protein N-linked glycosylation via asparagine, post-translational; protein N-linked glycosylation via asparagine, posttranslational; protein posttranslational transfer of dolichol-linked oligosaccharide
Parent terms: is a glycoprotein biosynthetic process; part of protein N-linked glycosylation
